Organism: Sus scrofa
Source: Gene Ontology annotations
Aspect: biological process
Evidence codes: IBA biological aspect of ancestor; IEA electronic annotation

Genes annotated directly (1):
- ZNF445 (zinc finger protein 445): involved in, IBA; IEA

GO term: epigenetic programing of female pronucleus
The global programming of epigenetic modifications in the female pronucleus of the newly fertilized zygote. The maternal genome is protected from global DNA demethylation before the first division of the zygote, and instead undergoes passive, replication-dependent demethylation during early embryogenesis, arising from inhibition of the DNA maintenance methyltransferase Dnmt1.
Identifier: GO:0044726
Parent terms: is a epigenetic programming in the zygotic pronuclei
